Organism: Homo sapiens
Source: Harmonizome dataset GO Biological Process Annotations 2025
Set type: biological process
Association: gene-biological process associations from curated gene annotations
Measurement: association by literature curation

Genes (10):
CITED1, DBH, DDC, MOXD1, OCA2, PARD3, TPH1, TRPC1, TYR, TYRP1

Gene set: phenol-containing compound biosynthetic process
The chemical reactions and pathways resulting in the formation of a phenol, any compound containing one or more hydroxyl groups directly attached to an aromatic carbon ring. (Gene Ontology, GO_0046189)
Link: http://amigo.geneontology.org/amigo/term/GO:0046189
